GO term: protein deneddylation
Species: Danio rerio
Database: Gene Ontology annotations
Description: The removal of a ubiquitin-like protein of the NEDD8 type from a protein.
Identifier: GO:0000338
Parent terms: is a protein modification by small protein removal
Aspect: biological process
Evidence codes: IBA biological aspect of ancestor; IEA electronic annotation

Genes annotated directly (4):
- cops2 (COP9 signalosome subunit 2): involved in, IBA
- cops7a (COP9 constitutive photomorphogenic homolog subunit 7A): involved in, IBA
- cops6 (COP9 signalosome subunit 6): involved in, IEA
- cops8 (COP9 signalosome subunit 8): involved in, IEA
